common rip RNA seq from PL45/Panc1
Homo sapiens, Enrichr library Enrichr Users Contributed Lists 2020

Set type: gene lists contributed by users
Resource: https://maayanlab.cloud/Enrichr

Genes (160):
IQGAP1, NPTN, RAB1B, HIP1, HMGA2, CD55, PACS1, USP42, MEF2C, AP2B1, AGK, MED14, B4GALT5, KIF3C, IFITM1, RAB11A, WASL, SOCS4, MBP, NREP, NEDD4L, PAPOLA, SEMA3A, NT5E, SMAD2,
LMLN, ZNF91, TAP2, CDK6, ZNF800, ATP11A, LGALS3, NFE2L3, LRP12, BIRC3, CHD1, HIF1A, LASP1, TBC1D8B, FGD6, FAF2, FOXA1, WDR36, OSMR, NEO1, PRKAG2, RHOT1, NF1, DIMT1, LIPA,
TAOK1, APC, CPD, ZFAND5, ARF6, NRIP1, GLO1, ANKRD13A, MID1, GTF2I, IFIT3, CALU, GLIS3, PCLO, CD74, SRPK1, PHACTR2, ABHD2, CYCS, CD276, MYH9, NPAS2, LPAR1, LIFR, TPD52,
COG5, B2M, CLDN1, POLR2J2, ZNF729, ARHGDIB, SLC39A10, PPP1R18, TIPARP, SLC25A23, MSN, SSBP3, CASD1, ANKIB1, GYS1, ZFP36L1, TFAP2A, GRINA, MAML2, PODXL, TAPBP, GCNT2, PHTF2, ARPC5, LRRC8B,
POLR2J, TCERG1, FAM171B, NFIC, BCL9L, MBNL1, ARSJ, FBXO5, TMEM106B, ZNF99, GNG12, CNOT6, EMB, EGFR, RAB1C, ALCAM, CHST15, ZNF208, NAMPT, MEF2A, CDCP1, SLC41A2, PEG10, TGFBR2, PCGF5,
LAMP3, FHL1, AHR, LMBR1, TMEM97, STRBP, PIK3C2A, SH3BGRL, HOXB9, SRGAP1, KIAA1549, ARHGAP32, PLS1, BRAF, POLR2J3, MET, SLC2A12, IGF2BP3, EIF2AK1, FAT1, MALT1, DCBLD2, ITGA2, TRAM2, DNAJB6,
APLP2, SEC24A, CHCHD3, ZNF107, SH2B3, LRRC8D, CCDC88A, PAXIP1, IFITM3, IFITM2
